Gene list: Bepridil
Species: Homo sapiens
Database: Enrichr library IDG Drug Targets 2022
Set type: protein targets of a drug or compound
Resource: https://drugcentral.org/

Genes (12):
- CACNA1A (calcium voltage-gated channel subunit alpha1 A)
- CACNA1C (calcium voltage-gated channel subunit alpha1 C)
- CACNA1D (calcium voltage-gated channel subunit alpha1 D)
- CACNA1H (calcium voltage-gated channel subunit alpha1 H)
- HCN4 (hyperpolarization activated cyclic nucleotide gated potassium channel 4)
- KCNH2 (potassium voltage-gated channel subfamily H member 2)
- KCNQ4 (potassium voltage-gated channel subfamily Q member 4)
- KCNT1 (potassium sodium-activated channel subfamily T member 1)
- SCN1A (sodium voltage-gated channel alpha subunit 1)
- SCN2A (sodium voltage-gated channel alpha subunit 2)
- SCN3A (sodium voltage-gated channel alpha subunit 3)
- SCN5A (sodium voltage-gated channel alpha subunit 5)
